Organism: Homo sapiens
Source: Harmonizome dataset HMDB Metabolites of Enzymes
Set type: metabolite
Association: protein-metabolite associations by manual literature curation
Measurement: association by literature curation

Genes (34):
APOA1, APOA4, APOA5, APOB, APOC3, APOE, CD36, CEL, CES1, CETP, CPT1A, CPT1B, CPT2, DGAT1, DGAT2, LIPA, LIPC, LIPE, LIPF, LIPG, LPL, MGLL, MOGAT1, MOGAT2, MOGAT3,
MTTP, P4HB, PLB1, PNLIP, PNLIPRP1, PNLIPRP2, PNPLA3, PNPLA4, SLC27A1

Set: TG(20:2n6/20:5(5Z,8Z,11Z,14Z,17Z)/20:3n6)
Link: http://www.hmdb.ca/metabolites/HMDB53603
